# Dengue virus 3 nonstructural protein NS3 (gene: flavivirus polyprotein)

Organism: Homo sapiens
Source: Enrichr library Virus-Host PPI P-HIPSTer 2020
Set type: human proteins that interact, or are predicted to interact, with a virus or viral protein
Resource: http://phipster.org/

Genes (42):
AMBP, APLP2, APP, ATM, B2M, BRCA1, COL28A1, COL6A3, COL7A1, CSNK2A1, CTNNB1, DDX3X, EIF4A3, ELAVL1, EP300, EPPIN, FN1, GRB2, ITGA4, PAPLN, RAD23B, SFN, SPINT1, SPINT2, SPINT3,
SPINT4, SQSTM1, STAT1, STAT3, TFPI, TFPI2, UBC, VCP, WFDC8, WFIKKN1, WFIKKN2, YWHAB, YWHAE, YWHAG, YWHAH, YWHAQ, YWHAZ
